Organism: Rattus norvegicus
Source: Rat Genome Database disease ontology annotations
Evidence codes: ISO sequence orthology

Genes annotated directly (1):
- Col4a3 (collagen type IV alpha 3 chain): ISO from OMIM; ISO from ClinVar PMID:12028435

Disease: Alport syndrome 3B
An Alport syndrome that is characterized by glomerular basement membrane abnormalities and that has material basis in homozygous or compound heterozygous mutation in the COL4A3 gene on chromosome 2q36. Sensorineural hearing loss and ocular manifestations may be present.
Identifier: DOID:0051080
Synonyms: Alport syndrome 3B, autosomal recessive; ATS3B
Parent terms: is a autosomal recessive disease; is a Alport syndrome
